Congenital coloboma of iris
Homo sapiens, DisGeNET, all sources

UMLS: C0266551
Class: Congenital Abnormality

Score 0.3 or more (5):
- ACTG1 (actin gamma 1)
- PAX6 (paired box 6)
- SALL2 (spalt like transcription factor 2)
- FZD5 (frizzled class receptor 5)
- ABCB6 (ATP binding cassette subfamily B member 6 (LAN blood group))

Score 0.1 to 0.3 (143):
MAF, CRYAA, CHD7, ACTB, ALX3, ANK1, ARL3, ATP6V1A, BMP4, CENPF, CHN1, COL4A1, COX7B, CRYBA4, CRYBB1, CRYBB2, CRYGC, CRYGD, DAG1, DHCR7, ERF, FKTN, FGF3, FGF8, FGFR1,
FGFR2, FLI1, FLNA, GAS1, GJA8, GLI2, GNAQ, HCCS, HRAS, IGBP1, KRAS, LETM1, LRP2, MMP2, MMP14, NODAL, NOTCH2, NOTCH3, NPHP1, NRAS, ROR1, PTCH1, RB1, RBP4, SALL1,
SHH, SIX3, SMO, SOX2, TCOF1, CRIPTO, TFAP2A, TGIF1, TSC1, TSC2, NSD2, NELFA, WNT3, ZIC2, AAAS, NAA10, PTCH2, MPDZ, FOXH1, LARGE1, POLR1C, GDF3, SEMA3E, CEP104, KIAA0586,
ZEB2, WASHC5, MAFB, ALG3, RXYLT1, YAP1, PIBF1, POMT1, PNPLA6, B4GAT1, ZNF423, POGZ, KATNIP, RPGRIP1L, SMCHD1, ADNP, SIN3A, KIFBP, B9D1, DLL1, CCDC22, GMPPA, POMT2, CDON, TBX22,
POLR1D, TMEM216, DACT1, MBTPS2, TMEM138, SUFU, NDUFB11, AHI1, BCOR, MKS1, POMGNT1, TENM3, INPP5E, SALL4, CC2D2A, TRAPPC11, PORCN, TMEM237, CPLANE1, FKRP, TMEM231, TCTN1, SRD5A3, CSPP1, TCTN2,
CEP290, ARMC9, POMK, COL25A1, POMGNT2, DISP1, ALG2, TMEM67, CEP41, C12orf57, B3GLCT, B3GALNT2, CEP120, VPS13B, ARL13B, HYLS1, RSPO2, CRPPA
